Organism: Rattus norvegicus
Source: Gene Ontology annotations
Aspect: molecular function
Evidence codes: IBA biological aspect of ancestor; IDA direct assay; IEA electronic annotation; IMP mutant phenotype; ISO sequence orthology; TAS traceable author statement

Genes annotated directly (3):
- Pygb: enables, IDA PMID:10634496; IDA PMID:11071367; IDA PMID:1554349; IDA PMID:16226229; 5 more
- Pygl: enables, IDA PMID:114169; IDA PMID:15138155; IDA PMID:15152027; IDA PMID:1554349; 10 more
- Pygm: enables, IDA PMID:10572943; IDA PMID:11071367; IDA PMID:11692172; IDA PMID:14674711; 7 more

GO term: glycogen phosphorylase activity
Catalysis of the reaction: glycogen + phosphate = maltodextrin + alpha-D-glucose 1-phosphate.
Identifier: GO:0008184
Parent terms: is a 1,4-alpha-oligoglucan phosphorylase activity
